TG(18:1(11Z)/22:5(4Z,7Z,10Z,13Z,16Z)/22:5(4Z,7Z,10Z,13Z,16Z))
Homo sapiens, Harmonizome dataset HMDB Metabolites of Enzymes

Link: http://www.hmdb.ca/metabolites/HMDB49547
Set type: metabolite
Association: protein-metabolite associations by manual literature curation
Measurement: association by literature curation

Genes (34):
- APOA1 (apolipoprotein A1)
- APOA4 (apolipoprotein A4)
- APOA5 (apolipoprotein A5)
- APOB (apolipoprotein B)
- APOC3 (apolipoprotein C3)
- APOE (apolipoprotein E)
- CD36 (CD36 molecule (CD36 blood group))
- CEL (carboxyl ester lipase)
- CES1 (carboxylesterase 1)
- CETP (cholesteryl ester transfer protein)
- CPT1A (carnitine palmitoyltransferase 1A)
- CPT1B (carnitine palmitoyltransferase 1B)
- CPT2 (carnitine palmitoyltransferase 2)
- DGAT1 (diacylglycerol O-acyltransferase 1)
- DGAT2 (diacylglycerol O-acyltransferase 2)
- LIPA (lipase A, lysosomal acid type)
- LIPC (lipase C, hepatic type)
- LIPE (lipase E, hormone sensitive type)
- LIPF (lipase F, gastric type)
- LIPG (lipase G, endothelial type)
- LPL (lipoprotein lipase)
- MGLL (monoglyceride lipase)
- MOGAT1 (monoacylglycerol O-acyltransferase 1)
- MOGAT2 (monoacylglycerol O-acyltransferase 2)
- MOGAT3 (monoacylglycerol O-acyltransferase 3)
- MTTP (microsomal triglyceride transfer protein)
- P4HB (prolyl 4-hydroxylase subunit beta)
- PLB1 (phospholipase B1)
- PNLIP (pancreatic lipase)
- PNLIPRP1 (pancreatic lipase related protein 1)
- PNLIPRP2 (pancreatic lipase related protein 2 (gene/pseudogene))
- PNPLA3 (patatin like domain 3, 1-acylglycerol-3-phosphate O-acyltransferase)
- PNPLA4 (patatin like domain 4, phospholipase and triacylglycerol lipase)
- SLC27A1 (solute carrier family 27 member 1)
